# photocurrent defective

Organism: Caenorhabditis elegans
Source: WormBase phenotype annotations

Animals do not exhibit light-induced currrents to the same extent or with the same quality as control animals.

Genes whose perturbation gives this phenotype (2):
- daf-11 (Receptor-type guanylate cyclase daf-11;guanylate cyclase): (allele) WBPaper00036207
- odr-1 (guanylate cyclase): (allele) WBPaper00036207

Identifier: WBPhenotype:0002055
Parent terms: is a current measurement variant
